ZBTB11 (zinc finger and BTB domain containing 11)
Homo sapiens, ChEA3 tissue library, skin

Content: genes co-expressed with the factor in samples of this tissue

Co-expressed genes (300):
ARHGAP5, CHD1, FRYL, RLIM, BACH1, SPAG9, HECTD1, MIB1, RAB27B, RLF, ACAP2, DENND4C, SETX, NCKAP1, PDS5A, STRN, ADAM17, ZNF460, NRIP1, DST, LRBA, ATP11B, RPS6KA3, PPP4R2, USP24,
FBXO28, DENND6A, EXOC5, TASOR2, NBAS, CAMSAP2, DDX6, PANK3, FAM91A1, RC3H2, AHCTF1, OPA1, RANBP2, SMC6, MARCHF7, MED13, SLK, ATR, FRMD4B, SPIRE1, KTN1, CRYBG3, UBE3A, ZNF770, PIK3C2A,
TRAPPC8, PPP4R3B, KIF5B, SMCHD1, RALGAPA1, VPS54, ARFGEF2, TRIP12, UHMK1, BTAF1, EHF, NUFIP2, NUP58, KDM4C, WAPL, AGFG1, AKAP11, PTAR1, SPCS3, LNX2, ARHGEF12, APPL1, BIRC6, LRRC8C, RNF169,
DIP2B, MFN1, XPO4, BRAF, KLHL11, CEP192, OR2C3, LNPEP, BRWD1, FAR1, KDM7A, FER, HIPK3, CLASP2, ZFYVE9, CD46, DMXL1, ZDHHC20, AHR, SPG11, DIS3, SCYL2, BLTP1, SLC4A7, LTN1,
AFF4, SOS2, AHNAK, RBM27, PTBP3, PHF3, PATJ, SACK1B, VCPIP1, ANKRD50, XIAP, LMBR1, GNA13, CEP350, DOP1A, IL1RAP, VWA8, DOCK4, VPS13C, USP38, CAND1, TMEM181, BMAL2, ELK4, KLHL15,
RNF6, PIGN, CCSER1, OSBPL8, MTDH, RB1CC1, TRUB1, VPS13A, SMC5, ZNF644, WDR26, ITGAV, KDM1B, MCL1, LRPPRC, TNKS2, FMNL2, CERS6, MAPK6, URI1, ITCH, CEP57, UBR3, UBR5, SEMA3C,
AGPS, IQGAP1, USP25, MON2, ZHX1, PKN2, CPEB4, SLC25A36, TRAPPC11, RICTOR, ANKRD17, LATS1, ALG10B, ATAD1, WDFY3, ECPAS, SRPK2, MORC3, TAS2R6P, FOXN2, DNAJB14, FBXW11, ATE1, NAMPT, ZNF805,
VIRMA, HSPA4L, ARHGEF28, MAN2A1, CRYBG1, TMED5, SP3, NOTCH2NLA, GPD2, ARL5B, RELCH, ASH1L, RNF128, WDR36, PLCG2, MIOS, U2SURP, THADA, GPCPD1, PIGA, PIK3CA, DENND1B, PDCD6IP, DICER1, USP12,
B3GNT5, PBRM1, RIF1, GALNT3, SETD2, ZNF736, TAS2R30, SELENOI, RAPGEF5, TENT2, MTX3, PTPN11, RP11-613F22.6, TAS2R3, RELL1, TMOD3, PCM1, ZBED6, ARPP19, EXOC6B, RALGAPB, MANEA, SOCS6, CDK17, OTUD4,
ZNF24, SMG1, ATL2, KRR1, ASXL2, MET, TAOK1, LRRC58, FRRS1, SPOPL, PDP1, YME1L1, ZNRF2, HERC1, SLMAP, PNPLA8, AHNAK2, TNPO1, JMJD1C, PIBF1, GLCE, ASCC3, TBC1D5, TMEM161B, FNDC3A,
FBXL3, GPBP1, OGFRL1, MKLN1, AFDN, FGD4, JAK2, KDM3A, MYO9A, ZC3H12C, DDX3X, WRN, URB1, YES1, VPS4B, WASL, SMURF1, RBBP8, UBR1, SMG1P2, MICAL2, SLITRK6, GABPA, CTD-3148I10.9, MBNL3,
SESN3, GAB1, ITGA6, ICE1, TCEA1, NR3C2, DHX15, OR7E13P, SLC6A15, SCAF11, SOCS4, BDP1, TBC1D12, ANKRD36, HELZ, ETF1, ACOX1, UBA6, UTRN, QSER1, RBM39, GAPVD1, TAB3, CUL5, ANKHD1
